# GAAUAUA

Organism: Mus musculus
Source: miEAA, miRBase Seed family mature

microRNAs (1):
- mmu-miR-669e-3p
